Disease: IgA vasculitis
Species: Drosophila melanogaster
Database: Alliance of Genome Resources disease annotations
Description: A hypersensitivity vasculitis that is characterized by purpura (purplish plaques), arthralgia, gastrointestinal upset, and/or glomerulonephritis, and may be related to increased immune response following an infection.
Identifier: DOID:11123
Synonyms: allergic purpura; Anaphylactoid Purpura; autoimmune purpura; Hemorrhagic Vasculitis; Henoch Purpura; Henoch-Schoenlein purpura
Parent terms: is a purpura; is a vascular hemostatic disease; is a hypersensitivity vasculitis
Evidence codes: IEA electronic annotation

Associated genes (22):
- Acer (Angiotensin-converting enzyme-related): implicated via orthology, IEA based on ACE (Hsa)
- Ance (Angiotensin converting enzyme): implicated via orthology, IEA based on ACE (Hsa)
- Ance-2 (Ance-2): implicated via orthology, IEA based on ACE (Hsa)
- Ance-3 (Ance-3): implicated via orthology, IEA based on ACE (Hsa)
- Ance-4 (Ance-4): implicated via orthology, IEA based on ACE (Hsa)
- Ance-5 (Ance-5): implicated via orthology, IEA based on ACE (Hsa)
- Ho (Heme oxygenase): marker via orthology, IEA based on HMOX1 (Hsa)
- nec (necrotic): implicated via orthology, IEA based on AGT (Hsa)
- Spn27A (Serpin 27A): implicated via orthology, IEA based on AGT (Hsa)
- Spn28B (Serpin 28B): implicated via orthology, IEA based on AGT (Hsa)
- Spn28Da (Serpin 28Da): implicated via orthology, IEA based on AGT (Hsa)
- Spn28Db (Serpin 28Db): implicated via orthology, IEA based on AGT (Hsa)
- Spn28F (Serpin 28F): implicated via orthology, IEA based on AGT (Hsa)
- Spn31A (Serpin 31A): implicated via orthology, IEA based on AGT (Hsa)
- Spn38F (Serpin 38F): implicated via orthology, IEA based on AGT (Hsa)
- Spn42Dd (Serpin 42Dd): implicated via orthology, IEA based on AGT (Hsa)
- Spn43Aa (Serpin 43Aa): implicated via orthology, IEA based on AGT (Hsa)
- Spn47C (Serpin 47C): implicated via orthology, IEA based on AGT (Hsa)
- Spn53F (Serpin 53F): implicated via orthology, IEA based on AGT (Hsa)
- Spn55B (Serpin 55B): implicated via orthology, IEA based on AGT (Hsa)
- Spn88Ea (Serpin 88Ea): implicated via orthology, IEA based on AGT (Hsa)
- Spn88Eb (Serpin 88Eb): implicated via orthology, IEA based on AGT (Hsa)
